Nfib (nuclear factor I/B)
Mus musculus, ChIP-Atlas target genes

Method: ChIP-seq peaks within 1 kb of the transcription start site, averaged over public experiments; at most 1,000 genes are listed

Genes ranked by mean peak score (1000):
Tef, Tsc22d4, Gstm7, Abhd8, Cyb5b, Mrpl34, Pepf, Fgr, Sfswap, Pdss1, Ube2j2, Hjurp, A730008H23Rik, Hacl2, Alas1, Aldh3b1, Nup153, Ddx24, Serpine1, C9orf72, Trpm3, Kmt5a, Ranbp3, Crebl2, Cnksr1,
Pja2, Usp36, Efcab14, Slc29a1, Slc16a14, Aanat, Cmtr2, Dcakd, Sf3b2, Cnot6, Gatb, Tor1aip2, Gabrp, Lsm14b, Cmya5, Tor1aip1, Zfp180, Gstm6, Cep72, Sarnp, Ormdl2, Aldh3a2, Epg5, Acat1, Tnfsf18,
Il15ra, Mydgf, Mlycd, Slc35h1, Nsun6, Slc38a10, Sec61a2, Btrc, Ifnar1, Ddx41, Cldn12, Atad2, Agps, Pwwp2a, Rab8a, Tmem39a, Slc75a1, Ccm2, Chordc1, Bcl2l13, Selenoi, Abt1, Nol11, Ptbp1, Nup50,
Aacs, Styxl1, Mdh2, Pop7, Spring1, Rnft2, Smarcd2, Ppme1, C2cd3, Kmt5c, Pparg, Spty2d1, Ilf3, Atf3, Hey2, Il15, Bahcc1, Cdk11b, 1700010I14Rik, Tmem176b, Tmem176a, Elmod2, Trp53inp1, Xdh, Casp8ap2,
Creb5, Mvd, Oasl1, Aox1, Hspa4, Eif2b2, Mak16, Pgrmc2, Cyp4f13, Nup107, Larp4b, Inpp1, Mcm7, Ap4m1, Ubr4, Rfesd, Atxn7l1, Oxnad1, Dph3, Zbtb40, Riok3, Trappc11, Rwdd4a, Xrcc2, Rmc1,
Zfand2a, Ccn5, Matr3, Slc25a10, Mtch1, Agtrap, Dok4, Rnf39, Trappc8, Cfap20, Nwd1, Tecr, Prkcsh, Odad3, Dlgap5, D630039A03Rik, Cuta, Khk, Pms1, Ormdl1, Lactb2, Hbp1, Wdr27, 1600012H06Rik, Chfr,
Larp1b, Ube2i, Gna14, Prkag2, Camk1, Copg1, Vps29, Rad9b, Hmgcr, Hmgxb3, Asph, Gemin4, Dbil5, Samd4b, Max, Ttc21a, Gorasp1, Bms1, Upb1, Map3k3, Stom, Brd10, Wipi1, Cnnm2, Cep170,
Akap13, Zfp566, Steap4, Fitm2, Zfp622, E2f2, Sdccag8, Zzz3, Chac1, Sod1, Usp2, Lims1, Pnkd, Brk1, Selenbp1, Macrod2, Lao1, Arhgap12, Leng1, Arhgap23, Tssc4, Phc1, Gadd45g, Xrcc4, Tmem167,
Mtf2, Pgp, Ebag9, Hddc2, Srebf1, Vwa8, Ipmk, Zfp369, Zfp768, Xirp1, Diaph3, Nipal3, Bsdc1, Smim12, Slc7a4, Galnt15, Eef2, Rbm15b, Lyrm7, Mycbp2, Cyp4f40, Metrnl, Rab40b, Cfap298, Msra,
Stk38l, Slc38a7, Tnfaip3, Ubtd1, Mms19, Cnpy3, Avpi1, Las1l, Fam110a, Bmal1, Atf4, Phf14, Lmbrd1, Faf1, Gale, Ubxn6, Adss, Hes6, Rsph1, Arhgap32, Eif2s2, Ppm1k, Esyt2, Gmfg, Nrep,
Bkgd, Rps6ka5, Cx3cl1, Slc67a2, Ccl2, Rnf31, Psme2, Dus4l, Cog5, Pole3, 4933430I17Rik, Cav2, Fbxo31, Sec22a, H3c15, H3c14, Zer1, Slc35b1, Hdgfl2, Eci2, Fam20a, Cuedc2, Pmp22, Bpifb5, Rnf139,
Actl10, Med27, Usp32, Dhrs11, Suco, Tbc1d10a, Atp6v1h, Snrnp35, Ankhd1, Pnrc1, Asmt, Ccdc150, Fdft1, Fbxw9, Virma, Coxfa4, Dexi, Timm22, Gm10033, Samtor, Knl1, Ireb2, Lnpep, Il6ra, Spred1,
Tubgcp3, Cyb5a, Cdv3, Atp9a, Ift27, Gm2a, Dgcr2, Lin52, Aldh6a1, Scaf11, Dglucy, Itm2b, Frs2, Vapa, Ankrd10, Tmbim6, Gramd4, Ube2g2, Oser1, Znrf1, Lrrc61, Lmna, Prrc2c, Sdhaf3, Ccdc85c,
Psmd12, Tmem126b, Cyp4f16, Cnot8, Rpp38, Gprin3, H2ac18, Irgq, Eci1, Klhl12, Rad21, Pcdhgc3, Cox5a, Clba1, Atxn1l, Laptm4a, Sik1, Rab40c, Ywhae, Traf1, Acadl, Elp5, Ctdnep1, Sardh, Mlph,
Atp6v0a1, Lsm1, Bag4, Pm20d2, Tkt, Vps26c, Ube4a, Dynll2, Atf7, Mob3a, Izumo4, Akr1b10, H1f7, Rab17, Il1r1, Slc46a3, Stat3, Pdp1, Tbl2, Gpx1, Mtmr14, Il6, Cand1, Tnpo2, Upf1,
Btg3, Far1, H2ac19, Suclg1, Kat6a, Ccdc107, Lrrc59, Sptlc2, Med31, 4930563E22Rik, Copz1, Bsg, Ndufb3, Hycc2, Zbtb8os, Rbbp4, Pin1, Tmcc3, Mis12, Derl2, Rap2a, Ntsr2, Cacna1c, Scarb2, Pdhb,
Sertad3, Cdkl2, Akap10, Tigar, Fhip2a, 9430015G10Rik, Anapc4, Col16a1, Kyat1, Pskh1, Lmbr1l, Cyp2f2, Mthfr, Clcn6, Mxd1, Rnf187, Ckap2, Pms2, Aimp2, Bltp1, Panx3, Chtop, Amd2, Amd1, Tbc1d8,
Abtb3, Rgl1, Tmem147, Kif15, 1110059G10Rik, Cep112, Il33, Tiprl, Polr3a, Ppm1b, Arpc5, Wdsub1, Ehd4, Actr1b, Trim16, Strn3, Klhl24, Fam32a, Heatr5b, Gpatch11, Ctsd, Slc25a16, Swi5, Ogdh, Golga2,
Tmem201, Lss, S100a8, Rnf181, Kansl1l, Trak1, Gtpbp4, Cnot10, Ceacam20, Cep295, Xrcc1, Syf2, Rab11a, Sox9, Uqcrq, Wfdc3, Ddx59, Flt3l, Mrtfa, Kmt2a, Tbkbp1, Bbs10, Rapgef4, Yju2b, Tcea1,
Luc7l2, Pld1, Rpain, Ctu1, Igsf9, Cdk1, Uqcc2, Lcn2, Capn10, Cenpu, Epha8, Polr3e, Neu2, Mims2, Mthfsl, Arl4a, Tfrc, Impdh1, Neu1, Mybpc2, Shprh, Mospd3, Washc5, Nsmce2, Safb2,
Safb, Them4, Mxd4, Tmem209, Ssmem1, Ip6k2, Hoga1, Eef1a1, Ranbp2, Cldn8, Eef2k, Tuft1, Rps21, Amotl1, Dcaf12, Wiz, Dnajc1, Wee1, Fcho2, Impdh2, E4f1, Sumo2, Mob1b, Arhgef19, Abcf2,
Rhbdl2, Mt1, Dhx35, Zfp830, Gipc1, Cct6b, Rsrc2, Kntc1, Fth1, Rabgap1, Plk3, Nqo2, Asns, Ngef, Rc3h1, Gk5, Atp8b1, Acox2, 1810055G02Rik, Vezt, Fgd6, Phf5a, Aco2, Sdha, Hr,
Sack1a, Ccdc127, Fn3krp, Sft2d2, Rpl27, Dynlrb1, Pim1, Tmem229a, Ptprg, Tatdn2, Wwp1, Arln, Osbp, Wdfy2, Retreg1, Rab3d, Mpzl1, Amdhd2, Uap1, Glo1, Rsph3b, Lsm8, Nup214, 2310057M21Rik, Mob1a,
Mthfs, Timcc, Umad1, Rpa3, Abhd4, Bckdhb, Ncapg2, Atp6v0d1, Rwdd1, Tlr4, Bambi, Nudt7, Stat5a, Cdkn2aip, Hapstr1, Pick1, Brf1, Pabpn1, Gpatch8, Dr1, Atg14, Heca, Rtn4, Psat1, Plekhh3,
Ccng1, Fnbp4, Ahsa2, Epb41l1, Csrnp2, Akap8l, Spr, Dusp1, Taco1, Osbpl8, Mia3, Exd1, Chp1, Cfap410, Arf6, Arf4, Ints10, Mcub, Pold2, Lztfl1, Clec2d, Zfp933, Cdc5l, Cop1, Zbtb41,
Cd2ap, Chmp7, Arl8b, Rsph3a, Jarid2, Fmo2, Oplah, Zbtb26, Lsm6, Pemt, Elp1, Abitram, Nuf2, Rab6a, Clybl, Polr3h, Lig4, Abhd13, A430033K04Rik, Erc1, Vars1, D17H6S56E-5, Ap5z1, Ubxn8, Pi4k2a,
Sox4, Pds5b, Pithd1, Mterf2, Tpp2, Bnip3l, Cbx8, Dhrs13, Tysnd1, Stt3a, Abhd18, Shc1, Ndufa9, Commd5, Ten1, Slc33a1, Acox1, Ube4b, Acoxl, Rhpn2, Pold4, Ikzf5, Gmfb, Acadsb, Tmtc4,
Pik3r3, Dsel, Glcci1, Ascc3, Leprot, Rprd1a, Zfp846, Sspn, Zfp433, Gm32687, Cetn3, Vmp1, Ptrh2, Banp, Furin, Bloc1s4, Alg1, Arhgap33, Trim2, Prrc2a, Hopx, Tle1, Snd1, Nr4a2, Mesd,
Gulp1, Tada1, Scgb2b27, Nadk2, Zfp579, Nphp3, Map3k14, Rorc, Myh14, Rnf13, Otud6b, Flad1, Cdc25a, Ilkap, Ubac1, Trmt1l, Swt1, Pkn2, Etfa, Stat2, Tspyl1, Morc2a, Lipe, Qki, Lin37,
Zcwpw2, Azi2, Tmed2, Rchy1, Kxd1, Ankrd37, Cmtm3, Parva, Ints9, Hmbox1, Zfp553, Ctbp1, Slirp, Nrp, Alkbh1, Eaf2, Kcnip3, Nampt, Ica1, Xpnpep1, Pold3, Sdf2l1, 2610318N02Rik, Rccd1, Abr,
Zdhhc24, Actn3, Hnrnpul2, Mindy4, Tnfsf13, Hint2, Srrm1, Ttc9c, Slc26a6, N4bp2l2, Trmt2a, Ranbp1, Dnajc16, Pilrb1, Ttc1, Siva1, Tmem248, Por, Cblb, Gatd3a, Prkacb, Timp2, Pde8a, Arih1, Rnf10,
Rgl2, Ints3, H3c6, Clic4, Vnn3, Slc39a3, Mrm1, A430005L14Rik, Gatad2a, Pcx, Prickle2, Pip4p1, Utp3, Orai3, Lipa, Coq10b, Nr2c2, Plekhf1, Map3k1, Gtf2b, Cks1b, Mat2a, Cenpi, Tcn2, Ubald2,
Dpp6, Cep20, Dhrs7, Sec14l2, Socs2, Dnajb9, Mgat1, Mavs, Cyrib, Insig1, Ddit4, Peli1, Dcun1d5, Msrb1, Mrpl28, Mettl8, Dcaf17, Tmem33, Mbd3, Pcnp, Marchf2, Zfp868, Tbc1d13, Uspl1, Gsk3b,
Fnip1, Map2k6, Tbc1d17, Akt1s1, Trappc9, Mapk3, Sap130, Birc2, Wbp11, Egr2, BC049715, Tent5b, Haus5, Phf1, Morf4l1, Pias4, Hk1, Pdk2, Ghitm, Ikbkb, Arfgap1, BC031181, Prelid3b, Gatd1, Hyou1,
Tulp3, Rpp40, Stard4, Tnfsf15, Edrf1, Mrpl39, Adsl, Stat5b, Birc6, Snx3, Scai, Adk, Tspyl2, P3h2, Degs1, Txlna, Sesn1, Gigyf2, Csnk1g2, Tbcb, Polr2i, Oma1, Atxn1, Vac14, Rrs1,
Vhl, Tbc1d31, Aars1, Limk2, Catsperg1, Ankrd22, AW549877, Mpv17, Pipox, Napepld, Igsf5, Zbtb7b, Zfp2, Cntrl, Ubac2, Mcrs1, Ppp1r11, Ltbp3, Rps19, Eif1, Polr3k, Cutc, Cox15, Gcnt1, Polr3f,
Dzank1, Kdm4a, Yars1, S100pbp, Zfp810, Erich1, Rasgrp3, Ogfod2, Ormdl3, Cyth2, Kif18a, Tasor, Got1, Babam1, Dhx40, Snx4, Sp1, Lrrc10b, Osbpl1a, Zdhhc1, Tnpo3, Rbbp6, Ltbp2, Sun3, Gm11992,
Pdia5, Slc36a1, Cdk19, Atp6v1c1, Commd1, Rapgef3, Gdi2, Ccdc89, Ticam1, Zfp68, Uggt1, Mrpl44, Paf1, Med29, Actr3, Psma2, Nr4a3, Mrpl32, Nupr1, Amn1, Pgap1, Limk1, Stk40, Mgst1, Hbegf,
Arl8a, Ndufa5, Ccnt2, Asb15, Dnajc13, Slx4ip, Mkks, Dcaf1, Rrn3, Zfp120, Pck2, Urah, Prpf4, Cdc26, Zcchc2, Ubash3b, Cndp2, Mtmr4, Nrdc, Snx14, Ing3, Galt, Vps13b, Spef1l, Repin1,
Tesk1, Rabif, Gfi1, Med18, Ttll13, Clk1, Dad1, Slc68a1, Fech, Nedd4l, 9930012K11Rik, Tars1, Slc9a9, Slbp, Mettl25b, Isg20l2, Bfar, Gsdmc, 4930453N24Rik, Pafah2, Akap1, Mrps14, Ttll5, Erg28, Grpel1
